Set: GATA4
Species: Homo sapiens
Database: Harmonizome dataset JASPAR Predicted Human Transcription Factor Targets 2025
Description: GATA binding protein 4. This gene encodes a member of the GATA family of zinc-finger transcription factors. Members of this family recognize the GATA motif which is present in the promoters of many genes. This protein is thought to regulate genes involved in embryogenesis and in myocardial differentiation and function, and is necessary for normal testicular development. Mutations in this gene have been associated with cardiac septal defects. Additionally, alterations in gene expression have been associated with several cancer types. Alternative splicing results in multiple transcript variants. [provided by RefSeq, Apr 2015] (NCBI Entrez Gene Database, 2626)
Link: https://ncbi.nlm.nih.gov/gene/2626
Set type: transcription factor
Association: target gene-transcription factor associations predicted using known transcription factor binding site motifs
Measurement: association by computational motif search

Genes (2499):
H4C15, NT5C1B-RDH14, EBI3, NPIPA8, NNMT, TSC22D3, NXPE1, GPHRA, PNKD, LY6G6F, LRTM3, OR1N2, RGS18, GJD3, SPINT4, CD28, ASB8, NT5DC3, ACOX2, ATP12A, CD163L1, UTP25, TRIML2, HINT1, CATSPER3,
IQCF6, TNFRSF17, AMBN, OR10AG1, CLEC1B, SP8, DDX60L, NTNG2, SIRPA, SULT2A1, GATA1, ZMYM3, HOXB6, NDUFA2, ATP4A, FCRL3, CD40LG, LY6G6F-LY6G6D, WDR88, COX15, MUC4, CARD16, H3C7, NAMPT, CSRP1,
FBXW10, OR2D3, MIURF, PRPS1L1, IRAG2, HEPACAM2, ANK2, ARFGEF2, LY6S-AS1, ZNF761, AKR1E2, CHRM3, NUF2, CXCL10, OR12D2, GPR52, RGPD1, FLG, BMP6, ART3, ZNF534, ZNF493, FOXL1, STON1-GTF2A1L, COPS2,
MOGAT3, APOA2, CD200R1L, ZBTB9, SLC39A13-AS1, EFCAB7, DCT, GPD1, ALDH6A1, OR2T2, RPS6KA6, CSPG5, BMPER, OR4C16, KRT222, SLC25A21, GREM2, LYPD1, DUSP13B, HPSE2, OR14I1, BEX2, NR5A2, ZNF583, PABPC5,
VDAC2, NLRP4, PRPF38B, GPR85, SLC18A1, TAS2R3, OC90, HYCC2, CASP1, LAMP2, AKR1C1, ENTHD1, KANSL3, FER1L5, LRIG2, CMPK1, GDPD1, FCGR2A, CACNA1E, RNF39, ABRACL, MBNL1, HDGFL2, OR6N2, CDH11,
ARL13B, MS4A2, SAA2, OR4F3, DRD2, RSL24D1, PTGS1, SPX, MYBPC1, CD86, GPR18, OR6C74, OR52P1, CWC27, OR4C13, H2BC4, ARL13A, THSD1, OR10G4, PPP1R3A, NKAIN3, CKMT1A, CKMT1B, EXOSC7, PM20D1,
PSMB2, PRB3, GRID2, IL20, SAMM50, IAPP, DEFB112, OR4C11, SMCP, SPINK5, FCRLB, NR2F1, EEF1AKMT3, DEFB123, SLC5A12, LYRM9, DGCR6L, KEAP1, EOLA1, KLRB1, ANGPTL5, GPN1, LCE1F, PCDHA6, RIOK3,
DSC3, MAGT1, OR4N5, ARHGEF7, OR2T35, ESR1, FGF13, RPL15, ASPN, SAPCD1, TDO2, SLC14A2, ARHGAP27, CYTIP, ADGRG5, GORAB, THAP9, RUSF1, GDF11, DHDDS, ROBO4, RELCH, CXCL8, TMEM184C, ZMAT1,
ZNHIT6, MRGPRX2, LEKR1, TNFSF10, BMP10, TRPA1, MRPS15, CCR5AS, SLC9A1, SP6, HOXB3, RANBP3L, WFDC2, WDR7, GAL3ST3, FMNL1-AS1, PRSS55, FOXN2, TECRL, ITGA1, PELO, CLEC2A, BLTP1, TULP2, CXCL9,
TRIM39-RPP21, PCDHGA3, LGALS13, TBC1D17, OR5M1, PROC, MOGAT2, ALG10B, TAC4, PRSS58, REG3A, PRSS37, CLEC7A, PDZD2, LPCAT2, KCNK2, OR8I2, PDHX, PROZ, ATAD1, FAM241B, SORBS3, NDRG1, EXOC1, RIBC1,
ALDH1A1, SLAMF1, TMEM63A, MKLN1, ZNF471, HNRNPCL4, ENPEP, KLC3, AQP4, AIF1, OR4C3, CD163, PRSS36, CELA1, MT3, DEFB114, JAM3, USP1, PEX19, BUB1B-PAK6, RIGI, ZNF160, DNAJC5, DEFB119, PROS1,
KRTAP4-1, OR52J3, BTBD8, MEP1A, CD200R1, PGC, DDX39B, NREP, SULF1, MUC22, IMPG1, FAH, GDAP1L1, GLYATL2, PLCL2, PCSK6, LHPP, MS4A4E, MYOG, ERLIN2, IL38, DUSP19, PIGU, FSHR, PNLIP,
SPRR2A, OR4C12, CIMIP7, LINC02210-CRHR1, TREML1, RNF180, ZNF395, ADH6, OR1L1, IGFL2, CDH19, DPP10, GNG11, TXNDC9, SERINC2, KRTAP19-6, GTF2H4, ABCF2, H2BC6, OR6K6, ZNF528, COPS7A, ARL6IP5, FCER2, LAMA4,
ATP6V1G3, SCG2, MT1H, MROH7, HCLS1, RBAK-RBAKDN, RNF138, GBP7, SRP9, NOL6, KIF2B, TMPRSS15, PKN2, OR2Z1, DPYD, ACE2, CTBP2, ZNF410, PPIL3, DDI2, OR11H7, ABCB1, LRGUK, KRCC1, CCHCR1,
BMS1, ADAD2, SEMA3C, CEACAM1, TAS2R60, AKR1B15, OR8U1, ANKFN1, GABRG2, OR2A5, ITIH6, OR5AR1, MRPS35, NFATC4, CHPF2, SLCO2A1, CPT2, BABAM2, CCT8, DEFB110, VPS72, SMAP2, ZFC3H1, FPGT-TNNI3K, RASL11A,
CAPSL, EYS, KDM4F, BTN3A3, PIH1D2, NKAPD1, ABCB4, VSIG2, MT1F, TSGA13, ZNF525, PRKD1, HLA-DQB2, TTC36, SWT1, ZNF202, KLHL28, ARPC4-TTLL3, IL18, ICE1, TCEAL7, SH3BGRL, HMGN5, AP1G1, EXOC1L,
OR6Y1, SLC26A3, MRLN, MCM7, SPNS1, SLC13A4, BTNL8, SPINK7, CD244, RAD52, ERC1, ATL1, AREG, OTUD6B, NMS, DEFB130A, DEFB130B, GBA3, PTGS2, CT45A1, FBLL1, DEFB129, USP17L12, DAPL1, KCNMB3,
SDC2, ZNF888, HBS1L, MPV17, PPIAL4E, NPL, TRIM64C, CCDC126, EPCIP, OR52K1, P2RY14, CLEC12B, OR3A3, BICD1, HPX, VAMP7, CYP3A7-CYP3A51P, FRK, SPCS3, C1QTNF1, ZNF850, SELE, TOX4, CABP5, TEX35,
SLC43A3, CCL4L2, KRTCAP3, RTN3, KDM3A, CACNA1D, CNDP1, AATF, SCP2D1, LOXHD1, COASY, GFAP, RALGAPB, ABHD2, APOOL, SPRR2G, SLC6A14, H2AZ2, HAVCR1, FAM89B, CD207, CALHM5, KRTAP22-1, ARL17B, IL6R,
ABCB5, DRP2, AVIL, SCGB1C2, THEM4, SREK1, KRT28, CNKSR3, GDF3, PPM1A, VTA1, NMD3, FADD, WDTC1, COL15A1, PLEKHM3, OPTC, CALHM4, CCIN, AADACL4, FXYD3, C4B, C4A, TXNL1, PIGN,
C1GALT1C1L, ITGB6, H1-7, SRXN1, VAT1, GPX6, TUT1, LEAP2, CCAR2, CERS2, OR14C36, OR52I2, OR3A1, CYP11B1, TSPAN11, DGAT2L6, MYL7, MRPL37, OR1L3, HECA, MYOZ2, ADH1A, CLDN7, ZNF707, SMARCD1,
CYP4F12, PNLIPRP1, FCRL4, IL1A, UCK2, OR1J4, OXA1L, CTNNA2, RBM46, CCDC91, CCDC167, SLC16A12, TIPE3, APIP, ALDH3A2, LRIF1, TRIM5, FBXL22, TLR7, CCL27, ZBTB38, CFAP73, HSFY1, EXOSC5, ARHGAP5,
BSPH1, NANOGP8, POTEE, MYH3, KNL1, CPO, LPAR1, NLRP11, JUN, RNASE12, GPR21, CYP2S1, CCL4, VPS4B, DDX41, CCNB1IP1, USP7, EXOC6, TVP23A, FBXO40, SLC10A6, ZNF716, TNFSF8, TBL1XR1, PRDX5,
MTARC1, MOCOS, ATAT1, ERC2, APEH, SCYGR4, OR52W1, AMDHD2, STRA6, PUM1, SMPDL3A, KEL, GUCA1ANB-GUCA1A, GLRA2, AP5Z1, SCO1, PLPPR3, RCE1, MUC1, UMPS, RNF182, TEX26, KCNK7, NDUFB3, FDX1,
COL14A1, SELL, P3H2, FAM167B, HTN3, LRRN4, SH3RF2, XIAP, AGL, PFDN1, SPANXN2, VIL1, SLTM, CNKSR2, RD3, ATXN7, NEK11, ABCC1, CLEC4E, CYP2U1, ASCL4, DOLPP1, ZNF573, MARF1, ELF3,
GNB5, PHLPP2, FAM216B, PPBP, TAS2R40, GKN2, GORASP1, AKR1C4, NOX1, PAMR1, SSC4D, BBX, PSMC2, ARMH4, OR2AG1, TIGD1, TECTB, TRMU, SLCO1B3-SLCO1B7, PINK1, CMTM8, MICA, PCYT1B, SLC25A48, BATF,
VCX, GABRA1, H2AC11, OR6V1, SPAM1, CD5L, AZGP1, TRIM61, IL17F, ADAM2, OR2F2, CNPY1, PSMA8, TAAR2, RMND1, TRIM23, CCL2, RFC4, RIPOR2, POLR1A, TNFRSF19, ZAN, SEMA6C, LCE1E, PICALM,
MYCN, ATP2A2, HSPA9, GCNA, DEFA4, NPY5R, PBLD, AKAP4, ZNF71, DPPA4, GPR65, CHEK2, MRGPRX4, OR10R2, LCE3B, GMPS, GJB1, CBY2, SLC8A1, TANK, ANGPT2, IL21R, TTC23L, CDK7, ERMN,
HAS2, MORF4L2, PLOD2, TMEM191C, SELENOT, MUSK, NDUFC2, HMCN1, LANCL1, LIPH, SPARCL1, FAM9B, IQSEC3, TGIF2, SLC35F3, FYB1, SULT1A3, OR9K2, GMNN, LDHB, LAMTOR4, ARMCX1, MMP10, TBCC, AHSP,
LIPN, TMEM202, MAB21L2, GGA2, AKAP14, CMTM1, RCAN2, SET, PPP1R16B, SLPI, NOCT, SETD1A, PLAU, ARK2C, SESN3, BAX, CDC7, TPH1, FPR2, METAP1, KAZN, SLC25A14, SRPK2, FAM133A, ZDHHC22,
TARP, TRIM26, SQOR, SEPTIN4, GCNT3, CEACAM6, MINDY2, SYT12, OPTN, CCDC196, SOAT2, GRAP, RAB40AL, SETD4, NIBAN3, ALG9, FRS2, SLC9A4, SMIM21, FRG2B, FRG2, OR6Q1, ZBTB6, PDE4C, MCHR2,
MINDY4, HDLBP, FLG2, TRAF1, ZNF260, USP49, GLMN, ST7L, TIPARP, ABCB7, HCRT, NPFFR2, SPANXN3, FAT2, UTP15, AGTR1, TCF19, EPB42, OR4L1, HERPUD2, CDH26, ZNF28, FANCD2, SOFU1, POU6F2,
WNT5A, MROH9, DNAJC13, NAA16, OTOR, POLR2C, TADA2B, H1-3, SLCO6A1, IL36RN, ZMAT2, CHRNA2, BRD7, DTWD1, FAM227B, SAXO4, MOGAT1, HTRA4, TERF2IP, NAXE, GUCA1C, CLK4, DDHD2, MFAP3L, CPA5,
OR9Q2, MRPS27, WDR11, TMPRSS11D, NIF3L1, RPL7L1, OR2G3, YIPF4, CYLC1, RNF13, LOC124905743, DMAP1, CTTN, USP44, ZNF142, KLK15, SYT1, ATF7, KDSR-DT, OR4C6, FNDC5, OMG, FABP4, DLC1, GSTO1,
EML4, SERF1A, SERF1B, ITGBL1, PTCHD4, CMKLR2, DNAAF3, TIMD4, OR6C1, KDM8, SLU7, PTTG1, H4C7, RTN4, RORB, MEIKIN, MDM4, CKAP4, PCNT, TBX19, VPS45, OR4K13, FGG, KRT23, OR9I1,
CXXC1, SLC6A13, SPATA9, REG1B, LRRC19, ADAM18, MYCBP2, LPL, STAT2, LMNTD1, NBR1, BRCA1, C1QTNF9, HMGCLL1, PIK3C2G, SLITRK6, GHRH, OR2T1, LRRC52, NR1I3, OR1L4, PCDHGA10, TSR1, IL36B, CD48,
PFKFB2, MYH13, CRYGS, DVL2, RCOR3, LRRC18, GRM6, ACKR3, OR4C45, DCAF8L2, FOS, MFAP5, TMPRSS4, CFAP36, KANSL2, OR2A2, CTSS, EGR3, ERCC8, TLK1, RRAD, CEBPE, ZWILCH, SMR3A, OXNAD1,
ZBED2, GKN1, EIF4ENIF1, PLAC8, TSPAN19, LRRIQ1, ACSM2A, GJA5, OR2T5, ALG8, HPCAL1, FABP1, DDR2, DNM3, AKR1C8, GPAT2, ZNF710, OR4M2B, OR1K1, CDC42EP3, PCDHB14, GFRAL, SCN10A, CIMIP4, CSRP3,
TAS2R1, LZTFL1, LDHD, CLDN5, PTPMT1, FUT8, MRPL19, IPO13, OR10A7, MIOX, PHC1, GAP43, OBP2A, TFIP11, CHRNB2, ART4, SLC25A18, UBA5, TIPE2, TNFAIP8L2-SCNM1, IL31RA, OR2T11, POU1F1, DEFB134, ADH1C,
PLPP6, LHX5, LOXL2, KRTAP21-2, GCG, CUL5, NLRP2B, RFT1, XRCC2, LPGAT1, CYP1B1, OR6C75, MYOM2, ELMO2, FLRT2, RBL1, MINDY4B, CTAGE8, CTAGE9, CTAGE6, FAM177B, NAALADL2, MEF2A, OPRM1, CP,
OR6N1, C1QTNF7, RAB17, SLAMF6, ANXA1, RYR1, OR10A2, RESF1, CECR2, OR2C3, GPR87, PHACTR1, LDAF1, CPQ, TMEM140, PDZK1, DSCAM, CPA2, OR52E1, IRGM, PLEKHO1, COL19A1, ZNF846, ZBTB45, NELFCD,
BCAN, PLA2G5, IRAK3, NPRL3, IGSF6, OR4A15, TMEM144, ABI2, GAPT, SERPINA9, HAVCR2, ITK, PRR27, RAB40A, THBS2, PKD1L3, USP17L21, USP17L19, USP17L17, USP17L18, EVI2A, EPDR1, PSMD7, PCDHB1, PHF20L1,
OR10K2, GPC5, MAT1A, OR4C5, DKK2, CLVS1, ACOD1, KRTAP19-5, RPUSD2, SLCO1C1, CCDC39, INPP4A, AURKB, FITM2, CLIC2, ATF6, CELA3A, SPRR5, AASS, KRT13, CDPF1, PLN, HEATR1, TMPRSS11E, CACNG8,
TRAK2, EGF, TUSC3, OR5AC2, TUBAL3, B3GALT2, CPHXL2, FIGN, ZFP2, DEFB103B, INPPL1, NOC3L, ZNF793, ISY1-RAB43, WASF3, GALK2, LRRC4C, SRRM1, ZNF600, PCDHGA2, TMEM176B, OR51F2, TAB3, DEFB132, PACRG,
TXNDC8, IPCEF1, SPDYE8, KLHL38, PLSCR5, SHTN1, MSH6, PCDHB4, CEBPZ, ABCG5, STH, SNRPB2, SDHAF4, PDIA2, MCTP2, DYNLT5, TMEM64, NECAB1, DDOST, THEMIS, RAB2B, TAS2R4, HSFY2, LGALS14, TM7SF2,
RGPD8, BEST4, AQP10, POLR2F, SEMA3D, PRKAB1, EGLN2, RNF112, PCYOX1L, CDH17, ZNF479, DDX6, CRLS1, ACSF3, FGD4, NEUROD4, PFKP, CYP2C18, PLAUR, DRAXIN, CT83, OR13C8, SOAT1, OR5P3, ZNF331,
MAP9, MAP4K4, TRAF6, TNR, SMCO3, SH3YL1, SLC10A7, CCRL2, TMPRSS2, FAM181A, CDKN2B, OR52M1, GSPT2, PABPC1L2B, CHAMP1, DVL3, CFTR, SLC25A42, STMN3, LLPH, RND2, TERB2, DEFB116, STOML3, PLPPR2,
BIRC5, GRID2IP, CYP3A4, NANOGNB, MAK16, KANSL1L, HTR2B, QTMAN, CCKAR, TEX264, RHOBTB1, PDE8B, WFDC10B, CCM2, MSL3B, AQP7, NRIP1, ING4, SPATA31F1, SPEM1, HELLS, HIRA, SLC39A5, ERVV-1, COX6C,
CMC4, FOLR2, IFNL1, TNIP3, PLS1, GNAT3, OR11H2, CYRIB, CIROP, FKBP3, EFCAB3, NGF, TRERF1, GAGE12C, GAGE1, GAGE13, GAGE12H, GAGE12J, GAGE12D, GAGE12E, GAGE12F, GAGE12G, GAGE2E, GAGE2A, GATA4,
PHOX2B, NRIP2, DEFB103A, PCCB, SPRR1B, B4GALNT3, ARAP3, LIPT1, TSGA10, MMP21, LRIG3, CLCNKA, TFF2, LRIT3, WNK1, MGAT4A, PPT1, TMEM191B, ATXN2L, TMED3, TGM6, B4GALT1, RAMP1, CLCF1, IRF9,
UBQLN3, NHLRC1, ATOSA, LMBR1L, SERPINA7, NEU4, D2HGDH, BAHD1, HKDC1, ITGA10, MAPK15, SLC2A2, ARL6IP6, CFB, MCOLN2, CD6, DGKD, E2F4, MAP7D1, PSG9, NANOS2, ARMCX4, GLI1, ICOS, CD3E,
GAN, UTP20, FAM50A, GABRR2, RAPGEF4, REG4, GCSAML, TDRD12, SRGAP2C, SRGAP2, GJD2, HECTD2, TASOR2, MYL3, CST9L, ZNF559, TRMT2B, AHDC1, LRP2, OR10A3, MFSD8, BOD1L1, NHLH1, KIF5C, FTSJ3,
PTCD1, RASAL3, ATP5MF, ATP5MF-PTCD1, ELMOD2, THOC7, ARHGEF10, OR2T7, SLC34A2, ASB16, SCN2A, PKLR, SLCO4A1, ZNF292, SOX3, NQO2, BTBD3, EIF3L, ZNF311, PATL2, FUS, SCAF8, KRTAP3-1, CASTOR2, ARHGAP9,
MASP1, SKAP2, RPSA2, HOXC5, HOXD1, ZNF662, PPP2CB, ZSCAN32, UBR2, EHHADH, TLR2, PREX2, MICAL2, MMP24, PIBF1, SLC4A5, S100Z, TPH2, OR2W1, KLF8, ZNF784, FBXW8, GZMH, TNFSF13, CBLIF,
CAPN1, USP30, SASS6, TRMT13, H1-4, ECT2, RBM17, TBC1D22B, DCAF7, RNF19A, PPIF, DPP3, KIFAP3, PTPRCAP, DAZ2, DAZ4, PTPRU, CRCT1, HSFX3, NGEF, CCL21, SEC14L5, IFIT1B, OR4D1, VCX3B,
LRP1B, TGM5, CLCN4, GPR150, TARDBP, PPP1R2C, SYNRG, ATG16L1, ZNF227, ADAMTS13, DHRS2, GJB3, CTCF, CD247, PLEKHO2, SELENOW, STK4, DMAC2, EIF4E2, TMEM67, PIWIL3, CPED1, SLC34A1, DYNC2LI1, HEPH,
IL23R, NPIPB8, SYCP1, RETNLB, TMEM69, GPBP1L1, KYAT1, PPIG, PEX11B, OR1N1, TCF7L2, MAGEB4, ZG16B, IDO1, GRAMD2B, NDE1, SLC2A11, FNDC4, CIZ1, PTPRE, PIN4, GPR6, FERD3L, SCAPER, SIPA1,
ADORA1, IQCJ-SCHIP1, DGUOK, CYBRD1, ZNF24, KTN1, VDAC3, RXRA, ZNF418, B3GNT3, SEMG1, LINC02560, PIGK, EAPP, ZBTB8B, FCMR, WDR74, TMCO1, CYP2C9, ZFYVE9, RPS27, PCDHB3, IFNAR1, OR56B2, ASB15,
USP18, OR4K15, CENPE, ZNF548, MCM8, STX7, PCDHGA4, CPLX4, CDK5R2, FASTKD1, ASB5, EXOC3L2, MACC1, SRL, GRXCR1, TRDN, ASB12, SIGLEC8, GRHL2, PTPRR, MORN4, TAFA2, CYP17A1, SPRR2B, GBP4,
SWSAP1, CASP9, ESD, ANKRD54, UNC50, COA5, MFGE8, IVNS1ABP, CDH18, GSG1, LRRC28, SERPINA6, SPRR2F, SEM1, SPRTN, TRMO, UBE4A, PPP4R3C, SLC5A8, MYOZ3, TGFBR3L, THSD7B, CTRB2, ZNF827, SNORC,
ARMCX6, STK32A, TNFRSF13C, SPIN2A, GADD45B, MYO1H, OIT3, CENPH, CENPT, ZNF618, IAH1, MAP1LC3B2, SHQ1, RBFOX1, MS4A8, SLC25A28, CFAP144, MOV10, CD2, SPINK14, CXCL11, ZBTB22, ACAD8, ADGRG4, HOXC13,
ERAP2, IGSF9, OR4N2, OR4K2, SLC25A2, PARP14, EDNRA, ADAM23, LRRC43, BTAF1, ANKDD1B, GGNBP2, TAS2R42, KCNN2, ATP6V1G2, PIKFYVE, NFKBID, CTSC, BLVRB, FFAR3, CCDC170, PSMC3, SLC12A5, HOOK2, PCDHB16,
POU2F3, VPREB1, CHGA, LY86, DEFB121, CTNNBL1, RPL39, CRYBB2, TMEM8B, AVPR2, TPST1, TSPAN8, SDCBP2, ZFP37, PPP2R5B, GJA8, HTR4, PCK1, GRXCR2, PPP1CC, DCC, MLANA, ALKBH4, LRG1, MARVELD2,
WFDC8, PICK1, N4BP1, TCP10L, DDX18, OR5H6, PSMA2, MRPL32, NPTN, SLC25A12, CHAC2, KLK5, RNF20, ACSBG2, SEPSECS, IMPACT, LRRC37A3, GKAP1, RWDD3, KRT24, TAPBPL, EME2, ALDOC, UTS2B, CNGB3,
PSMA1, PDE3B, CGB7, SOST, GALR1, FABP2, PECR, DKK1, ANKRD66, SNTN, PCDH9, BRMS1L, FAM237A, KLHL15, SUDS3, OR56A3, PAPPA2, GC, SKA3, MRPL57, TLDC2, NENF, SMCO2, SALL2, WDHD1,
TRIM51, ZNF273, CD68, OR1S1, MAGED4B, GP5, COL11A2, HMOX1, FUT4, PIWIL4, PMEL, CYSLTR1, CD53, PSMA6, ZFYVE1, FAM222A, NLRP7, MEX3C, CAPN2, OR10H3, OTX2, S1PR1, ZFP30, CALD1, PRLH,
CBFB, RUMY3, SGIP1, EDA, GLI3, MARCO, CELSR2, WIPF2, LAMTOR3, R3HDML, PEX5, FRG2C, NONO, HYAL4, CDK5RAP3, DKK4, ZNF705A, OR8J1, TRIM73, OOSP1, SCPPPQ1, ACSBG1, MED24, ZC3HC1, EYA4,
PCNX4, AP2B1, KCNA1, OR5M11, SUSD2, PPP2R2B, ADGRL2, SLC5A9, TMEM233, KIF4A, LIPJ, PRB4, PTGFR, PNN, WBP11, ANKLE2, TFB2M, CNST, HTN1, PEX7, KRTAP2-3, TMEM265, PPP1R17, MRPS14, IFT56,
UTP6, LITAF, NDUFB2, ARHGEF38, NUDT7, AMBP, PIR, GPBAR1, HTR1E, RTRAF, PSMB11, ACSM2B, FBXO9, SKIC3, NYX, APOL2, PDK4, HTR2C, FOXJ1, EPS8L3, DEFB106B, FLII, ARX, GSN, MCCC2,
CAND1, BCL9, GRPEL1, STRIT1, PCSK2, MSH5, VGLL1, SSU72L1, SSU72L4, PASD1, FDFT1, TMEM260, LGALS9C, ADAM28, CIDEC, LZTS1, MCL1, CCDC89, OR5B3, CXXC5, ANKRD37, ZNF852, MDFIC2, SART3, NALF1,
CATSPERE, LYZ, COX7C, CPNE2, PATE4, ZBTB7C, COLQ, ADCYAP1, KRTAP2-2, PGM5, UBE2D3, CISD2, IL18RAP, ZNF80, CDH13, OR10G6, OR2W3, GABRQ, SLC30A6, BCAS2, CLEC4F, DIMT1, IPO11, RRS1, ARHGDIB,
TPBG, CD1B, DEFB136, RPL36AL, CD4, PRRC1, KRTAP13-4, BANK1, ATG13, TXLNA, SMC6, LILRA5, PITRM1, OBI1, RNF220, TTF2, TRAT1, RMC1, MIX23, EDN3, MYLK2, MTFR1, GRB7, FBXO11, KCNK3,
TTLL10, CCSER1, AFG1L, TNKS, IGFBP2, NR3C1, CCN5, OR2L13, TLCD4, NR2F2, B9D2, DBR1, ZP4, SERPINB7, CNTNAP2, SCNN1D, SLC17A3, TAF2, ATG5, RNF148, TTC8, VPS26A, PCDHB13, OR2M3, MAN2A1,
HSF2, ADCY10, ASIC2, ALOX5AP, CYP2C19, RGS7BP, DNAJC6, MEGF8, CRIPT, SELENOP, ATG7, CCDC80, SMARCA5, PIWIL2, PLAAT4, UNC45A, SLC22A4, LHFPL1, EQTN, P2RX7, ZIC3, KIAA1586, EMB, ERCC6L2, KIF2C,
ZNF280A, TMEM254, NEK7, GPR45, AGXT, FAM13B, PRR11, SLC25A38, MGAT4C, HOOK3, MAGEC3, LPO, KCTD6, METTL1, NSA2, SLC16A7, FCSK, TMEM94, LDLR, UBQLNL, EYA1, DCBLD1, TRIP12, MVK, KRT82,
RGS16, SMIM36, FAM185A, SLITRK2, TXLNB, TBC1D19, ZBED8, H1-6, EPPIN, EPPIN-WFDC6, SERPINB4, LY9, LIMS3, SPMIP6, LGALS3, APOD, HSD17B12, IKBKE, FAM204A, NEXN, TLR10, LASP1, DIS3L, ZFR2, UBQLN2,
AHSG, GRM3, NPAS1, ADAMTS4, ZNF615, PLA2G2F, SCHIP1, SDHD, TIMM8B, ARK2N, GARIN1A, GPS2, KIF18A, METTL15, LNC-LBCS, PRMT8, METTL14, THNSL1, HOXA7, CCDC77, KDM5A, SLC38A1, KCNJ14, FSCN3, GUCA1B,
PLCL1, INTS5, FZD6, SLC35A2, CSGALNACT2, TRIM21, PPIAL4G, KRT27, MAP4K5, ZNF875, PRPF31, TFPT, CGN, PRSS23, CADPS2, SERPINA2, BICDL1, METTL16, TNS4, IFNA5, CNBD1, SLITRK1, OR5AK2, TCN1, NLRP3,
FAM90A10, FAM90A19, PRRG4, SLC36A2, ORMDL3, ST3GAL6, LMCD1, PRSS51, HMGN4, B3GALT4, KLRC4, CSN1S1, CNOT6, TICRR, CYP4F22, NMT1, ATP7B, EFEMP1, CASP4, VPS33A, TMPRSS5, C1GALT1, WDR36, OTOGL, AMY2A,
DCTN4, COX19, CXCL17, SPMAP2L, RGS21, OR4C15, AADACL3, POLR1H, SGMS2, MYH7B, OR56B4, DAXX, OR2M2, ATP6V0A4, SEPTIN14, RTP1, PRSS41, ATP6AP1, DYNC1LI2, ZNF678, SLC36A1, OR2T12, DAOA, IL36R, LCE6A,
UBE2L5, CEP112, VCAN, ZNF862, SPATA18, PCDHA7, WIPI2, DNAJB1, CYP4F3, GGA1, CCL14, TNFSF18, SDF2, SUPT6H, SCYGR6, TM4SF19, ZNF830, HORMAD2, HES7, PHF1, NDNF, PHF24, ZUP1, HMGB3, TMEM100,
RGS4, MBOAT4, TRIP10, L3MBTL3, EFHC1, PAQR8, SPAG17, XDH, CYB5R5, MYOC, FAM217A, PODXL, SARM1, TMX3, CCDC102B, OR4B1, SOX13, ZNF354B, RLIG1, ANKUB1, GALC, BRPF3, CCL26, NPPA, IGFBP6,
GALNT12, HAPLN2, SLC5A5, PBOV1, ACKR5, INSL4, TAS2R50, TUNAR, GHITM, CSPP1, AVEN, MAGEB18, ITGAL, S100A1, NT5DC4, GRAP2, OR10G9, FCAR, KCNN4, GULP1, CCL16, PHOSPHO2, KLHL23, SLC8B1, CFAP210,
NDUFAF2, HSPB8, TYW2, FMN2, GK3, PAICS, TMEM169, PPIP5K2, GIN1, BUD13, AP1M1, KLHL22, CELF1, NDUFS3, R3HCC1, DNA2, KRT12, IL2RA, IGLL5, SLC39A8, STAMBP, IST1, RGS22, CFHR3, KRT18,
TBC1D10C, PMP2, UFL1, MRPL48, GID4, ATPAF2, TEX54, SP140, SEC24D, RNF2, PLEKHA4, CDK14, BMAL2, CDYL, SRSF11, LRRC40, AGA-DT, COL17A1, RAD21, TOMM20L, CCDC30, TAFAZZIN, SLC4A1, OR51E2, OR51C1,
SPRR2D, OR5K2, TAS2R43, C1S, MPG, AMOTL1, MYG1, OR1D5, KLK6, FAM184A, LRRC70, KIF24, CRNKL1, OR1C1, ZNF214, MPZL1, S1PR3, NXPE2, TCP11X2, ZNF251, FOXD4L4, FOXD4L3, S100A8, SCN1A, EXOSC9,
MAP2K6, CYB561D1, OR5M3, PSMC4, PRR23D2, METTL8, CLEC3B, ZNF506, COL6A6, GMPR2, ANO5, SLC17A2, SREK1IP1, SIRPB1, SERPINB3, DGKB, MUC16, ATP5MG, KAT7, GLIPR1L2, TAS2R10, SPMIP2, CTSE, ZNF276, SLAIN1,
OR2L8, BCL2L2, TNFSF11, SPATA21, DUSP12, PHF6, EGFLAM, MEA1, WDR12, NBEAL1, ATP1B4, CSTF2, AK4, MOSMO, HSFX4, ZNF460, ZFX, PEDS1, ANKMY2, MUC7, DYSF, BIRC7, KLRC3, DNAJB7, KLHL8,
SLC35F5, CCDC169-SOHLH2, BOK, ACTA2, HYPK, MAP1S, VPS18, COX17, TCEAL6, ALPK3, CHIT1, TP53RK, SYNGAP1, LDLRAD1, RNASE7, MPRIP, FHIT, IQCJ, CASP8AP2, CYP1A2, MRGBP, CTIF, ITPRIPL1, PITX2, SMPX,
METTL5, OR51A7, NPPB, ABHD10, LRRC8C, CDC23, ACSM6, PKIG, HAPLN1, SH3GL1, BMP4, SBDS, FBXO16, KIF1A, GH1, FSTL5, FFAR1, OSBPL9, NDUFAB1, FMC1-LUC7L2, LYPD3, SCGB3A2, SMTN, COL26A1, PRR20G,
SETMAR, HSPBAP1, KLK12, METTL2A, CCR7, RALY, CPAMD8, PGM2, KRTAP4-5, SLC41A3, F13B, MED4, GAR1, PRR14L, DPH3, FMNL1, RIMS2, CDC14A, KCNS1, ARAP1, PPP2R1A, NPR1, PYCARD, XIRP2, TRMT9B,
CLPSL2, SEC23A, IL2RG, CES5A, USP50, TRAPPC14, TAS2R31, SERPINB12, RPUSD4, SIRAL1, SMIM35, TFEB, STARD5, SCEL, SHISAL2A, TLN2, LTBP4, TRPV6, WWP1, ZPLD1, MSS51, ST6GALNAC5, SLC2A10, ARL14EPL, EXOSC8,
PRH1, TAS2R14, NECTIN4, SLC26A7, CNOT8, NPRL2, IPO7, ITGA2B, ADD2, MOB1A, PARM1, ACTBL2, ZNF491, RPS20, STAT4, OR2T6, KCND2, FCER1A, RTL9, TACO1, IFNE, RXFP2, ARF4, SMIM9, ZKSCAN4,
RADX, IL33R, IL18R1, CNEP1R1, EBLN1, GNAO1, UBE2E3, IFITM1, CKAP2, MYPN, SPANXN5, ZNF365, MDH1, ALG5, OR6C65, KIR2DL4, ZIC1, OAZ3, USP3, OR5K1, PARD3, TACR3, CCDC125, ZBBX, GZMB,
FCGR3B, ZFP42, RCC1, LYZL4, GTF3C3, EED, STON1, RNF141, MIER1, DNAI4, PPIL1, VIT, HPGDS, SPATS2L, PYDC5, CIMAP3, PDPK1, QTRT2, CCDC38, OR5W2, SGCB, DCPH1, TEX47, OR5L2, GABPA,
TTLL4, GUCY1A1, FMO4, GBP2, DLGAP3, OR51B6, GSTA2, MRNIP, AGBL3, SMAD9, NAA35, FAM110B, GSTA1, MCU, ARHGAP25, FPR1, USP45, ZBTB1, SCOC, OR2A14, HERC6, TMT1A, AGAP4, OR14L1, PLA2G12B,
PCDHB9, LAMP3, HCST, WSCD1, WDR26, SSC5D, TMED9, BTN2A2, OR6B1, IGFBP5, FRY, LMBRD1, ZNF304, ESPL1, HNRNPUL1, CREB5, PLP1, ERMP1, IFNB1, KDM4C, ZNF211, SCAF11, PRKCH, FGR, AZIN2,
MAP3K20, UTS2R, YPEL4, FAM43A, CMSS1, AQP9, TBC1D21, DESI2, ZNF526, ZNF578, EFCAB12, AKR1C2, TRRAP, OR5D18, TMEM60, ABCA8, FASN, LLGL2, TAS2R38, HEY2, GNG2, ETV5, LIN37, COL10A1, INO80C,
FARP1, OR5A2, CRHBP, NPIPB12, TCF20, LRRC69, TBC1D14, SNRPA1, HIVEP2, GPR84, RHOJ, SOD3, OR10A5, CCDC47, ZMAT4, KLC4, TBC1D4, TMEM63C, ASB11, RNF10, TMCO5A, KRTAP23-1, UBR3, SMC5, PCDHB10,
USP17L22, USP17L23, USP17L20, USP17L24, USP17L15, CSNK1A1L, OR13C4, CHRNA6, GNG8, ASPG, RNASEK, OR6C68, MGP, ARHGEF28, CLIC6, CENPI, DNAJC7, TBC1D3I, G6PC2, WDR72, MPO, GABRA3, NUBPL, STC1
